# TG(20:1(11Z)/22:6(4Z,7Z,10Z,13Z,16Z,19Z)/18:3(6Z,9Z,12Z))

Organism: Homo sapiens
Source: Harmonizome dataset HMDB Metabolites of Enzymes
Set type: metabolite
Association: protein-metabolite associations by manual literature curation
Measurement: association by literature curation

Genes (34):
- MOGAT2 (monoacylglycerol O-acyltransferase 2)
- APOB (apolipoprotein B)
- LIPF (lipase F, gastric type)
- MOGAT3 (monoacylglycerol O-acyltransferase 3)
- LPL (lipoprotein lipase)
- P4HB (prolyl 4-hydroxylase subunit beta)
- MOGAT1 (monoacylglycerol O-acyltransferase 1)
- SLC27A1 (solute carrier family 27 member 1)
- LIPE (lipase E, hormone sensitive type)
- CEL (carboxyl ester lipase)
- PNLIPRP1 (pancreatic lipase related protein 1)
- APOA4 (apolipoprotein A4)
- CPT1A (carnitine palmitoyltransferase 1A)
- PNPLA3 (patatin like domain 3, 1-acylglycerol-3-phosphate O-acyltransferase)
- APOA5 (apolipoprotein A5)
- CPT2 (carnitine palmitoyltransferase 2)
- APOC3 (apolipoprotein C3)
- DGAT1 (diacylglycerol O-acyltransferase 1)
- LIPG (lipase G, endothelial type)
- LIPA (lipase A, lysosomal acid type)
- PLB1 (phospholipase B1)
- PNPLA4 (patatin like domain 4, phospholipase and triacylglycerol lipase)
- PNLIPRP2 (pancreatic lipase related protein 2 (gene/pseudogene))
- APOE (apolipoprotein E)
- CES1 (carboxylesterase 1)
- CETP (cholesteryl ester transfer protein)
- LIPC (lipase C, hepatic type)
- MTTP (microsomal triglyceride transfer protein)
- PNLIP (pancreatic lipase)
- MGLL (monoglyceride lipase)
- APOA1 (apolipoprotein A1)
- CPT1B (carnitine palmitoyltransferase 1B)
- DGAT2 (diacylglycerol O-acyltransferase 2)
- CD36 (CD36 molecule (CD36 blood group))

Link: http://www.hmdb.ca/metabolites/HMDB50837
